# PKNOX2 (PBX/knotted 1 homeobox 2)

Organism: Homo sapiens
Source: ChEA3 tissue library, hematopoietic
Content: genes co-expressed with the factor in samples of this tissue

Co-expressed genes (300):
MEIS2, SBK1, CH507-152C13.4, RP11-359P18.8, BNC2, IL9RP4, RP11-500M10.1, AC005682.6, MT1HL1, MMD2, HMGB3P17, SALL4P7, PRLHR, SMAP2, TAS2R40, AC007326.1, ABO, RP3-422G23.4, HLA-V, EML2, ARL6IP1P1, CASR, ZNF302, TRIM23, GABRA3,
AMDHD1, TMCO5B, SHLD3, SMARCA5, RXFP4, SNRPD2P2, BTBD9, RP11-777B9.5, CPAMD8, CTD-2319I12.9, NUCLEOLINP2, CLUHP8, GMFB, FNIP2, CDIPTOSP, TECRL, MAPK9, MS4A4E, GPM6A, SAG, PKNOX1, RP11-308N19.5, SHKBP1, LPIN3, RP11-586D19.1,
RP11-811I15.1, NDUFS5, RP11-217O12.1, ZNF70, SLC25A5P9, AC156455.2, WDPCP, NKAP, TMEM106B, IGHVII-30-43, C15orf40, PDCL3P3, ZNF677, CHST12, RP11-38O23.4, SLITRK2, ARL10, COL19A1, KRTAP13-4, ADGRF1, IGFL1P2, DGKB, SORCS1, MTCYBP10, RP11-583F2.1,
RP11-260A9.1, ANKRD20A11P, TRAPPC13, CCDC13, FGF13, HMGA2, TUBB4BP1, RP11-70K10.2, MRPS17P5, KRTAP19-3, NEUROD2, RPS6KA6, AC006509.7, AC104297.1, VN1R6P, OR2A41P, RP11-585K6.2, RP11-1072C15.7, RP11-421N10.1, PRSS59P, SRRM4, SALL4P1, APOOL, AKAP19, SYTL2,
RP11-113I24.1, RP11-687F6.4, RP11-402K9.1, ZNF695, NABP1, OSTM1, CFAP57, RILPL1, KIAA1328, BARX2, RP11-153I24.5, SCN3A, RP1-107N3.1, KIFC3, COL20A1, BNIP3P34, FOXK1, COL9A1, FBXL18, HTN1, ADCY2, LRCH3, KRTAP13-1, KLLN, SERPINA12,
GNAT1, RP1, ADAMTSL3, RPAP2, PTPN14, NR1I3, SLC22A25, RP11-746P2.6, GALNTL5, RP5-937E21.1, CDC20B, NOS1, SLC4A8, ENSAP1, PCDHA4, INTU, KRT20, RP3-525L6.2, MAFF, CNTNAP3B, FAM228B, GRAMD4P3, H2BC26, PDE10A, TPMT,
AC007389.2, CCDC74B, KCTD18, KCNK6, SAMD12, KCNJ6, CTD-2272G21.3, ATP10B, ZIC5, KLHL33, BICDL1, TLCD2, FADS3, KIAA2012, MRPS5, SCD5, MYO10, MARCHF1, ZNF414, RP11-1217F2.22, ZNF471, GPM6BP3, MIPOL1, MARVELD2, OR4F28P,
RPH3A, IGF2, ACSM2B, FGGY, FAUP2, NAV3, CACNA1D, ZNF786, FDPSP4, SNAP29, ZNF486, CYSLTR1, OR7D2, RP11-327P2.7, PEX26, CALN1, C2CD3, PDGFA, RP11-88L20.1, FAM47E-STBD1, RP11-344N17.6, SLC5A4, LHFPL7, TMEM266, MACC1,
RP11-111M22.2, UTS2B, RP11-10O17.1, CYB5AP5, CACNA1A, P4HA2, GABARAPL3, RP11-629P16.1, SLC38A7, CASP16P, C4BPB, UBE2D4, CACNA2D1, RAD51D, SLC35E3, NEB, DUX4L19, CYB5R4, MORC4, AMN1, SPATA4, SUMF1, NDP, MECOM, GRAMD4P2,
POU2AF1, RP11-536C10.3, TMC2, DMWD, OR4U1P, TRABD2A, SHANK1, GABRA2, YIPF4, FAAP24, NCALD, RPL23AP73, ADGRG2, HYPK, GOSR1, TMEM212, IGLVIVOR22-1, KRT71, DYNAP, SLC16A1P1, FRK, NWD2, MIXL1, C4orf36, RP11-846F4.11,
ZC3H11D, GFAP, CFAP54, C8orf34, CHN1, KRT8P20, LTO1, FAM47E, GSDMA, MTND1P26, CDKL5, TRIM41, KLRD1, MTND1P17, FAM177A1, EMP2, ZNF554, TMEM120B, ECT2L, NALCN, AC005559.3, CCDC90B, USP8, RP11-556I14.3, CECR7,
TNFRSF19, HNRNPA1P62, ZNF556, SENP7, RP4-562D20.2, NME7, CNKSR3, PUS7L, NDUFA5P7, PDE11A, C5AR2, LLNLF-136C3.1, STEEP1, SULT1B1, CCDC144CP, RBM22P2, MSX1, TCTN1, ANKS1B, AC087651.2, NAPSA, DIAPH3, TSGA10, BRINP1, TMEM45A
